SLC27A2 (Homo sapiens): relations recorded in MSigDB transcription factor motif sets

SLC27A2 has its expression controlled by MYOD1; SP1; TCF3.